GO term: vesicle organization
Species: Aspergillus nidulans FGSC A4
Database: Gene Ontology annotations
Description: A process that is carried out at the cellular level which results in the assembly, arrangement of constituent parts, or disassembly of a vesicle.
Identifier: GO:0016050
Synonyms: vesicle organisation
Parent terms: is a organelle organization
Child terms with annotated genes: vesicle budding from membrane (17); vesicle coat assembly (3); vesicle fusion (21); endosome organization (11)
Aspect: biological process
Evidence codes: IEA electronic annotation

Genes annotated directly: involved in, IEA (5):
ANIA_01154 ANIA_02212 ANIA_03842 ANIA_08874 sar1

Further genes annotated to more specific terms (43):
- sec23 (GTPase-activating protein SEC23)
- sec24
- atg15 (triglyceride lipase ATG15)
- ANIA_03061 (AAA family ATPase VPS4)
- ANIA_10791 (1-phosphatidylinositol 4-kinase LSB6)
- ANIA_04876 (protein vps41)
- ANIA_06898 (ESCRT-III subunit protein DID4)
- ANIA_08769 (SNAP receptor SNC2)
- ANIA_11127 (uncharacterized protein)
- ANIA_08488 (palmitoyltransferase YKT6)
- ANIA_01973 (v-SNARE protein VTI1)
- snf7
- ANIA_00706 (protein usoA)
- ANIA_05127 (SNARE domain- containing protein)
- ANIA_10878 (transporter YIP1)
- ANIA_06531 (protein vps45)
- ANIA_03100 (KxDL motif-containing protein)
- avaA
- ANIA_05169 (uncharacterized protein)
- ANIA_04551 (uncharacterized protein)
- ANIA_02169 (syntaxin family protein)
- tlgB (syntaxin-like protein tlgB)
- ANIA_02419 (putative plasma membrane SNARE protein (Sec9))
- ANIA_05224 (ENTH domain protein)
- ANIA_05705 (GOLPH3/VPS74 family protein)
- ANIA_08723 (uncharacterized protein)
- ANIA_00244 (CORVET complex membrane-binding subunit VPS8)
- ANIA_00763 (protein vps3)
- ANIA_02461 (tethering complex subunit PEP5)
- ANIA_07310 (putative vacuolar sorting protein SNF7 family protein)
- ANIA_03080 (Sec23/Sec24 family protein)
- ANIA_01229 (putative vesicle transport v-SNARE protein Gos1)
- ANIA_01365 (ESCRT-III subunit protein vps20)
- ANIA_05632 (putative SNF7 family protein (Cta1))
- digA (tethering complex subunit PEP3)
- sec31 (protein sec31)
- ANIA_06920 (ESCRT-III subunit protein VPS24)
- ANIA_00571 (uncharacterized protein)
- ANIA_09526 (t-SNARE syntaxin)
- ANIA_04416 (SNAP receptor PEP12)
- sec13 (GTPase-activating protein SEC13)
- ANIA_06033 (ADP-ribosylation factor GTPase-activating protein)
- sly1 (syntaxin-binding protein)
